PMC4467301 F1
Homo sapiens, Enrichr library PFOCR Pathways 2023

Study: PMC4467301
Set type: genes read from a pathway figure of a published paper
Resource: https://pfocr.wikipathways.org/

Genes (16):
- COL15A1 (collagen type XV alpha 1 chain)
- COL6A2 (collagen type VI alpha 2 chain)
- SHH (sonic hedgehog signaling molecule)
- IL1B (interleukin 1 beta)
- PECAM1 (platelet and endothelial cell adhesion molecule 1)
- FLT1 (fms related receptor tyrosine kinase 1)
- SMO (smoothened, frizzled class receptor)
- GLI2 (GLI family zinc finger 2)
- PTCH1 (patched 1)
- SIRPA (signal regulatory protein alpha)
- GRINA (glutamate ionotropic receptor NMDA type subunit associated protein 1)
- COL18A1 (collagen type XVIII alpha 1 chain)
- FOXF1 (forkhead box F1)
- ESM1 (endothelial cell specific molecule 1)
- NOTCH2 (notch receptor 2)
- PDGFB (platelet derived growth factor subunit B)
